tRNA pseudouridine(32) synthase activity
Macaca mulatta, Gene Ontology annotations

Catalysis of the reaction: uridine(32) in tRNA = pseudouridine(32) in tRNA.

Identifier: GO:0160151
Parent terms: is a tRNA pseudouridine synthase activity
Aspect: molecular function
Evidence codes: IEA electronic annotation

Genes annotated directly (1):
- RPUSD2 (RNA pseudouridine synthase domain containing 2): enables, IEA
